GO0010724 regulation of definitive erythrocyte differentiation
Mus musculus, miEAA, miRWalk GO mature

microRNAs (1):
mmu-miR-7b-5p
